Organism: Homo sapiens
Source: Harmonizome dataset PFOCR Pathway Figure Associations 2023
Set type: pathway

Genes (18):
CD82, CDKN2A, CRYAA, DIAPH1, DUSP1, FASN, HOMER2, HSPB1, IL2, JUN, JUND, PSMB10, RGS16, RHOA, SLC27A1, TGFB1, TNF, YY1

Set: PMC1479345__F3
Pathway analysis (Pathway Figure Optical Character Recognition, )
Study: PMC1479345
Link: https://pfocr.wikipathways.org/figures/PMC1479345__F3.html
